# Synovial sarcoma

Organism: Homo sapiens
Source: Enrichr library Rare Diseases AutoRIF ARCHS4 Predictions
Set type: genes associated with a disease
Resource: https://amp.pharm.mssm.edu/geneshot/

Genes (200):
NELFB, ARHGEF2, SF3A2, NACC1, APH1A, SENP3, PKN1, CCAR2, MED15, PRPF19, ATAD3A, NCAPD2, LRRC59, ZNF598, ZNF865, DHX37, TMEM259, KLF16, TRRAP, GCN1, GNB1, CNOT3, SLC39A7, ERF, MAFG,
SBF1, DOT1L, CARM1, POM121, PHF19, PRRC2A, BAG6, USP19, UPF1, SCAF1, HMGXB3, ANAPC2, STRN4, SF1, PBX2, ACIN1, PHRF1, SRRM2, PPP1R12C, PRKCSH, DVL3, MTA2, MAZ, LMNB1, PTPA,
FBRS, SETD1A, TRAF7, PPP6R1, SEC61A1, SSRP1, ANKRD52, ZMIZ2, UBTF, U2AF2, XAB2, INTS1, ATXN7L3, EIF4G1, NOP9, HUWE1, RUSF1, HCFC1, CIZ1, MYO9B, MINK1, CLUH, ATXN2L, SNRNP200, SEC16A,
ILF3, KMT2B, CHERP, HNRNPUL2, CPSF7, PIEZO1, UBR4, TATDN2, PLEKHM2, PTPN23, KHSRP, POLR2A, SMARCD1, INPPL1, FAM168B, CSNK1G2, SLC4A2, DNM2, SYMPK, SUPT5H, CHMP4B, UBA1, USP5, PES1, PRPF8,
REPIN1, MAPKAPK2, CAD, MOGS, SCRIB, PRR12, SNRNP70, NDOR1, PCNX3, CPSF1, RAVER1, TBC1D9B, AP1B1, LMNB2, SART1, RANGAP1, RNF40, FUS, TMEM63B, SMPD4, SBNO2, SND1, NUP210, KDM5C, ZNF777,
EIF3B, MLLT1, TCF3, CAPNS1, LONP1, HIRA, SZRD1, DHX38, HNRNPUL1, CIC, SUPT6H, PSMD3, CLPTM1, CENPB, SRRT, AP3D1, EEF2, REXO1, USF2, EIF4H, DDX54, ABCC1, TRIM28, BTBD2, ARFGAP1,
KIFC1, DAZAP1, YKT6, CMTR1, INF2, CLCN7, SRCAP, OGFR, PPP1R9B, ACTN4, ZDHHC5, SREBF2, CDC37, ABL1, ISY1-RAB43, AKT1S1, RAB5C, NEURL4, INCENP, RAB35, GNB2, IRAK1, MYBBP1A, SEPTIN9, ARHGEF11,
FBXL19, GATAD2A, BLTP2, GAK, ATP13A1, NCOR2, TAF15, ZC3H7B, NUCB1, NPLOC4, SMG5, HDGF, TAOK2, ATN1, DCAF15, SDF4, GRINA, AKT1, GANAB, HNRNPL, CLASRP, PTBP1, VARS1, RPTOR, MCM3AP
